Gene list: Tumor Infiltrating Macrophages in Cancer Progression and Immune Escape
Species: Homo sapiens
Database: Enrichr library Elsevier Pathway Collection
Set type: genes taking part in a curated pathway
Resource: http://www.transgene.ru/disease-pathways/

Genes (36):
- ARG1 (arginase 1)
- CAMP (cathelicidin antimicrobial peptide)
- CCL18 (C-C motif chemokine ligand 18)
- CCL2 (C-C motif chemokine ligand 2)
- CCL22 (C-C motif chemokine ligand 22)
- CCL5 (C-C motif chemokine ligand 5)
- CD274 (CD274 molecule)
- CD276 (CD276 molecule)
- CSF1 (colony stimulating factor 1)
- CTSB (cathepsin B)
- CTSS (cathepsin S)
- CX3CL1 (C-X3-C motif chemokine ligand 1)
- CXCL12 (C-X-C motif chemokine ligand 12)
- CXCL8 (C-X-C motif chemokine ligand 8)
- CYBB (cytochrome b-245 beta chain)
- EGF (epidermal growth factor)
- FGF2 (fibroblast growth factor 2)
- IDO1 (indoleamine 2,3-dioxygenase 1)
- IL10 (interleukin 10)
- IL13 (interleukin 13)
- IL1B (interleukin 1 beta)
- IL4 (interleukin 4)
- IL6 (interleukin 6)
- MFGE8 (milk fat globule EGF and factor V/VIII domain containing)
- MMP2 (matrix metallopeptidase 2)
- MMP9 (matrix metallopeptidase 9)
- MSR1 (macrophage scavenger receptor 1)
- NOS2 (nitric oxide synthase 2)
- PDGFB (platelet derived growth factor subunit B)
- PLAU (plasminogen activator, urokinase)
- SPP1 (secreted phosphoprotein 1)
- TGFB1 (transforming growth factor beta 1)
- TYMP (thymidine phosphorylase)
- VEGFA (vascular endothelial growth factor A)
- VEGFC (vascular endothelial growth factor C)
- VTCN1 (V-set domain containing T cell activation inhibitor 1)
